# GAGGAAA

Organism: Gallus gallus
Source: miEAA, miRBase Seed family mature

microRNAs (2):
- gga-miR-1687-5p
- gga-miR-6633-5p
